clathrin-coated pit
Macaca mulatta, Gene Ontology annotations

A part of the endomembrane system in the form of an invagination of a membrane upon which a clathrin coat forms, and that can be converted by vesicle budding into a clathrin-coated vesicle. Coated pits form on the plasma membrane, where they are involved in receptor-mediated selective transport of many proteins and other macromolecules across the cell membrane, in the trans-Golgi network, and on some endosomes.

Identifier: GO:0005905
Synonyms: coated pit
Parent terms: is a membrane; part of endomembrane system
Child terms with annotated genes: clathrin coat of coated pit (15)
Aspect: cellular component
Evidence codes: IBA biological aspect of ancestor; IEA electronic annotation

Genes annotated directly (11):
- BMPR2 (bone morphogenetic protein receptor type 2): is active in, IEA
- CCDC32 (coiled-coil domain containing 32): part of, IEA
- DAB2 (DAB adaptor protein 2): is active in, IBA | located in, IEA
- FCHO1 (FCH and mu domain containing endocytic adaptor 1): is active in, IBA | located in, IEA
- FCHO2 (FCH and mu domain containing endocytic adaptor 2): is active in, IBA | located in, IEA
- FCHSD2 (FCH and double SH3 domains 2): located in, IEA | colocalizes with, IEA
- GAS7 (growth arrest specific 7): is active in, IBA
- INPP5F (inositol polyphosphate-5-phosphatase F): colocalizes with, IEA
- LOC703257: is active in, IBA
- PICALM (phosphatidylinositol binding clathrin assembly protein): located in, IEA | is active in, IBA
- SNAP91 (synaptosome associated protein 91): is active in, IBA

Genes annotated directly: located in, IEA (42):
AAK1 ACKR3 AP1G1 AP1S1 AP1S2 AP1S3 AP2M1 APP ARRB1 ARRB2 ATAT1 CLTC CLTCL1 CTTN CUBN DGKD DNM1 DNM1L DNM2 DNM3 EPN3 EPS15 HIP1R ITSN1 LDLR
LRP2 MYO6 NECAP1 NUMB OCRL RAB35 REPS1 SELE SGIP1 SH3BP4 SNX9 SORT1 SPHK1 TF TFRC TNK2 VLDLR

Further genes annotated to more specific terms (10):
AP2B1, CLTA, CLTB, AP2A2, AP2A1, AP2S1, EPS15L1, TBC1D5, SLC18A3, STON2
